hsa-miR-4490
Homo sapiens, Harmonizome dataset TargetScan Predicted Nonconserved microRNA Targets

Link: http://www.targetscan.org/cgi-bin/targetscan/vert_70/targetscan.cgi?mirg=hsa-miR-4490
Set type: microRNA
Association: target gene-microRNA associations predicted using nonconserved miRNA seed sequences
Measurement: association by computational motif search

Genes (256):
PGAM4, RFXAP, DOCK4, NLRP1, VRK3, CYP4F2, GCA, GDAP2, CDK1, CYP4F3, REG4, HSD11B1, ABHD17B, TMEM202, WDFY2, QKI, SLC66A3, BCCIP, COBLL1, CEP19, ETV7, ZNF623, CCNDBP1, PRPF40A, B3GALT5,
FBXO7, STARD8, ZSCAN5B, STK17B, KRT10, RNF19B, CHCHD4, CHMP2B, TOR1AIP2, ZNF69, TFB1M, F2R, PRKD3, DPH6, GET4, SYNDIG1, CXorf38, ZNF569, DNAAF6, PHKB, MAST4, TRIM66, ZNF561, PROS1, PPHLN1,
ACOT2, ADAMTS3, SNX9, TBC1D9, CD8B, PDPK1, PSMA6, ROCK1, ZNF20, CDK7, C3orf62, MCTP2, TTN, SLC30A10, PABPC1L2A, GPR171, ACOT1, ZC3H15, ENPEP, MRPS11, WFDC11, ZNF430, ZFP91, NRG1, ZNF343,
HPRT1, GPR26, NQO1, PPFIBP1, IQCJ, MED13L, MFAP3, ZDBF2, MARCKS, CPLANE1, ZNF780A, LDAH, CASP8AP2, ZNF546, SNX4, RPL10A, H2AZ2, SC5D, FAM20B, PRM1, GPBP1L1, SLC2A5, AGL, RPS6KA4, PAK6-AS1,
CIAPIN1, GCOM1, ROCK2, TK2, NRBF2, PRKG1, POLR2M, PPA2, PABPC4L, NCBP3, BID, CRLF3, ZC3H12B, KIAA1671, BEND6, ZIC2, PLK4, G3BP2, L3MBTL4, MRPL57, EVPLL, LRRK2, NRAS, HNRNPA3, FAM81A,
UFM1, ZNF562, ARNT2, C9, FBXL5, NHLRC2, TMEM70, ANKRD33B, SLC44A5, ZNF619, GOLGA6C, RFC1, HOATZ, GPR12, PCDHGA7, TSLIG3B, PURG, LMO7, NXN, PKHD1, PRMT8, DNA2, CHD9, ATP6V1B2, TMEM53,
TCP10L2, COL24A1, CNTN4, CHM, NOL12, CCSER1, SPCS3, UBAC2, CRLS1, CASP5, HTR7, MAN2A1, STOML1, TP53BP2, SLC38A4, ARL4A, EPHA7, SH3D19, ZBED4, FAM124A, FRZB, NXNL2, MATCAP2, DBF4, TIMM9,
SLFN5, HSD17B11, FPGT, ULBP2, DIPK2B, RLIM, KGD4, CCDC97, MAD2L1BP, RRAGA, PRUNE2, ARHGAP29, RBM3, CEP112, OGA, ERCC4, XPNPEP3, SMC4, MRC1, MRE11, ZNF100, SLC35E1, UBFD1, RHBDF2, DELEC1,
PPP1R42, TPK1, POLR1B, SMARCE1, SPIN4, FAT4, ARHGAP5, NOL4L, ITGAV, PTGS2, PLD1, IPCEF1, CAB39, KMT2E, COL4A6, IDI1, CEP57, DRAM1, MS4A4A, ZNF519, PTK2, CXCL3, PDXDC1, ZNF248, SLC36A4,
ACTL6A, ARHGAP21, PKHD1L1, ITGAL, PCMTD2, RCN2, PTGDR2, CDK14, STK4, C5orf47, STARD4, VAMP4, RNF224, PTPRR, ZNF530, ANKEF1, PTPRC, LMO3, CYYR1, FAM76B, PHACTR2, NFIL3, AHI1, ESS2, ISCU,
PEX2, ACTR8, UBR2, MET, ARHGAP1, ZFP14
